Organism: Sus scrofa
Source: Gene Ontology annotations
Aspect: biological process
Evidence codes: IBA biological aspect of ancestor; IEA electronic annotation

Genes annotated directly: involved in, IEA; IBA (4):
- CKAP5 (cytoskeleton associated protein 5)
- TPPP2
- TPPP
- TPPP3

Genes annotated directly: involved in, IEA (4):
CFAP100, CPAP, HDGFL3, TUBB1

Further genes annotated to more specific terms (17):
AKAP9, CCDC57, CCDC66, CEP192, MZT1, NEDD1, NIN, SLAIN1, SLAIN2, SSNA1, TPX2, TUBG2, TUBGCP2, TUBGCP3, TUBGCP4, TUBGCP5, TUBGCP6

GO term: microtubule polymerization
The addition of tubulin heterodimers to one or both ends of a microtubule.
Identifier: GO:0046785
Synonyms: microtubule assembly
Parent terms: is a microtubule polymerization or depolymerization; is a protein polymerization; is a supramolecular fiber organization
Child terms with annotated genes: microtubule nucleation (18)
